SAAVR(WBbt:0005001)
Caenorhabditis elegans, WormEnrichr library Anatomic Associations WormBase 2018

Set type: genes associated with an anatomical structure

Genes (13):
acc-1, acr-15, flp-12, flp-7, grk-2, lad-2, lim-4, pdf-1, rig-5, rig-6, sox-3, unc-17, unc-42
